# oxidoreductase activity, acting on paired donors, with incorporation or reduction of molecular oxygen, another compound as one donor, and incorporation of one atom of oxygen

Organism: Rattus norvegicus
Source: Gene Ontology annotations
Aspect: molecular function
Evidence codes: ISO sequence orthology

Catalysis of an oxidation-reduction (redox) reaction in which hydrogen or electrons are transferred from each of two donors, and one atom of oxygen is incorporated into one donor.

Genes annotated directly (1):
- Cyp27a1 (cytochrome P450, family 27, subfamily a, polypeptide 1): enables, ISO

Further genes annotated to more specific terms (7):
Ch25h, Cmah, Degs2, Fa2h, Msmo1, Tyr, Tyrp1

Identifier: GO:0016716
Parent terms: is a monooxygenase activity; is a oxidoreductase activity, acting on paired donors, with incorporation or reduction of molecular oxygen
Child terms with annotated genes: C-4 methylsterol oxidase activity (2); tyrosinase activity (2); CMP-N-acetylneuraminate monooxygenase activity (1); cholesterol 26-hydroxylase activity (1); fatty acid 2-hydroxylase activity (1); sphingolipid C4-monooxygenase activity (1)
